# autosomal dominant hyper-IgE syndrome 1 with recurrent infections

Organism: Xenopus tropicalis
Source: Alliance of Genome Resources disease annotations
Evidence codes: IEA electronic annotation

A hyper IgE syndrome that has material basis in heterozygous mutation in the STAT3 gene on chromosome 17q21.

Associated genes (4):
- il4r (interleukin 4 receptor): implicated via orthology, IEA based on IL4R (Hsa)
- LOC105948365 (uncharacterized LOC105948365): implicated via orthology, IEA based on IL4R (Hsa)
- stat3 (signal transducer and activator of transcription 3 gene 1): implicated via orthology, IEA based on STAT3 (Hsa), Stat3 (Mmu)
- stat3.2 (signal transducer and activator of transcription 3, gene 2): implicated via orthology, IEA based on STAT3 (Hsa), Stat3 (Mmu)

Identifier: DOID:3261
Synonyms: autosomal dominant HIES; Buckley syndrome; HIES1; hyper IgE recurrent infection syndrome 1; hyper-IgE recurrent infection syndrome 1, autosomal dominant; hyper-IgE recurrent infection syndrome, autosomal dominant
Parent terms: is a autosomal dominant disease; is a hyper IgE syndrome
